Phenotype: decreased b-wave amplitude
Species: Rattus norvegicus
Database: Rat Genome Database, Mammalian Phenotype annotations
Description: reduction in the size (height or maximum displacement) of the b-wave as measured in the electroretinogram
Identifier: MP:0012144
Synonyms: attenuated b wave amplitude; reduced b wave amplitude
Parent terms: is a abnormal b-wave amplitude

Genes whose perturbation gives this phenotype (1):
- Lamp2 (lysosome associated membrane protein 2): PMID:29720683
